microRNA: rno-miR-200c-5p
Species: Rattus norvegicus
Database: miRDB v6.0
Method: targets predicted by MirTarget, scored from 50 to 100; a score above 80 is most likely real

Predicted targets, score 80 to 90 (17):
- Cav2 (caveolin 2)
- Cmpk1 (cytidine/uridine monophosphate kinase 1)
- Col11a1 (collagen type XI alpha 1 chain)
- Dlc1 (DLC1 Rho GTPase activating protein)
- Gatc (glutamyl-tRNA amidotransferase subunit C)
- Gnao1 (G protein subunit alpha o1)
- Isca1 (iron-sulfur cluster assembly 1)
- Itga8 (integrin subunit alpha 8)
- Lgi3 (leucine-rich repeat LGI family, member 3)
- Lrrc28 (leucine rich repeat containing 28)
- Mgarp (mitochondria-localized glutamic acid-rich protein)
- Pcdh17 (protocadherin 17)
- Safb2 (scaffold attachment factor B2)
- Slc31a1 (solute carrier family 31 member 1)
- Spidr (scaffold protein involved in DNA repair)
- Sub1 (SUB1 regulator of transcription)
- Wdr55 (WD repeat domain 55)

Predicted targets, score 90 to 100 (9):
Prps1 Zfp330 Myh10 C5h1orf94 Cnih1 Ctsm Zfand2a Lgals3 Rhobtb1

Transcript models since retired from RefSeq, score 80 or more (1):
NM_139263
